Organism: Candida albicans SC5314
Source: Gene Ontology annotations
Aspect: biological process
Evidence codes: IBA biological aspect of ancestor; ISO sequence orthology

Genes annotated directly (1):
- CDL1 (Cdl1p): acts upstream of or within, ISO PMID:19745116

Genes annotated directly: involved in, IBA (9):
CAALFM_C101160CA, CAALFM_C403740WA, DCR1, RRP42, CAALFM_C209160WA, CAALFM_C206660WA, CAALFM_CR02550CA, CAALFM_C402090CA, CAALFM_C106540CA

GO term: U4 snRNA 3'-end processing
Any process involved in forming the mature 3' end of a U4 snRNA molecule.
Identifier: GO:0034475
Synonyms: U4 snRNA 3' end processing
Parent terms: is a snRNA 3'-end processing
